Organism: Caenorhabditis elegans
Source: Gene Ontology annotations
Aspect: biological process
Evidence codes: IEA electronic annotation

Genes annotated directly (1):
- vha-16 (V-type proton ATPase subunit): involved in, IEA

GO term: branching morphogenesis of an epithelial tube
The process in which the anatomical structures of branches in an epithelial tube are generated and organized. A tube is a long hollow cylinder.
Identifier: GO:0048754
Parent terms: is a tube morphogenesis; is a morphogenesis of a branching epithelium; part of epithelial tube morphogenesis
